Organism: Homo sapiens
Source: Rat Genome Database disease ontology annotations
Evidence codes: IAGP association of genotype and phenotype

Genes annotated directly (1):
- GDF5 (growth differentiation factor 5): susceptibility, IAGP PMID:18947434

Disease: developmental dysplasia of the hip 1
A developmental dysplasia of the hip that is characterized by a shallow hip socket and that has material basis in variation in the chromosomal region 13q22.
Identifier: DOID:0060931
Synonyms: DDH1
Parent terms: is a autosomal dominant disease; is a developmental dysplasia of the hip
